Organism: Homo sapiens
Source: miEAA, miRTarBase mature

microRNAs (1):
hsa-miR-18a-3p

microRNA set: ATP2C1
